NOD2
Homo sapiens, Harmonizome dataset MSigDB Cancer Gene Co-expression Modules

nucleotide-binding oligomerization domain containing 2. This gene is a member of the Nod1/Apaf-1 family and encodes a protein with two caspase recruitment (CARD) domains and six leucine-rich repeats (LRRs). The protein is primarily expressed in the peripheral blood leukocytes. It plays a role in the immune response to intracellular bacterial lipopolysaccharides (LPS) by recognizing the muramyl dipeptide (MDP) derived from them and activating the NFKB protein. Mutations in this gene have been associated with Crohn disease and Blau syndrome. Alternatively spliced transcript variants encoding distinct isoforms have been found for this gene. [provided by RefSeq, Jun 2014] (NCBI Entrez Gene Database, 64127)

Link: http://www.broadinstitute.org/gsea/msigdb/cards/GNF2_CARD15
Set type: co-expressed gene
Association: gene-gene associations by co-expression of genes across collections of microarray samples
Measurement: gene expression by microarray or RNA-seq

Genes (70):
ADA2, AIF1, AP1S2, APOBEC3A, BST1, CASP1, CCR1, CD14, CD1D, CD302, CD33, CD86, CD93, CDA, CFP, CHST15, CLEC4A, COTL1, CPPED1, CPVL, CTSS, CYBB, DUSP1, DUSP6, FCGR1A,
FCN1, FGL2, FOS, FPR1, HCK, HK3, IGSF6, LILRA1, LILRA2, LILRA3, LILRA6, LILRB2, LILRB3, LST1, MAFB, MCL1, MFSD1, MNDA, MS4A6A, NAIP, NCF2, NOD2, PECAM1, PILRA, PLBD1,
PPT1, PSAP, PYCARD, RGS2, RNF130, S100A4, S100A9, SLC7A7, STX11, SULT1A1, TBXAS1, THEMIS2, TLR2, TLR8, TNFAIP2, TNFRSF1B, TYMP, TYROBP, VCAN, VNN1
